Organism: Homo sapiens
Source: DisGeNET, all sources
Class: Disease or Syndrome

Score below 0.1, mostly text-mined (22):
TNF, IL6, ADAM17, RHBDF2, C4BPA, F8, GRN, HIF1A, IL1A, IL1B, MTHFR, TNFRSF11B, PRNP, PRDX2, TFPI, THBD, TNFRSF1A, TNFRSF1B, VEGFA, ABCB6, SOST, CARD14

Disease: Hemophilic arthropathy
UMLS: C0263725
